Organism: Mus musculus
Source: Rat Genome Database disease ontology annotations
Evidence codes: IEP expression pattern; IMP mutant phenotype; ISO sequence orthology

Genes annotated directly (20):
- Il1a (interleukin 1 alpha): ISO PMID:10358201
- Il4 (interleukin 4): IEP PMID:20644177
- Cx3cl1 (C-X3-C motif chemokine ligand 1): ISO PMID:20696083
- Defb3 (defensin beta 3): ISO PMID:15034083
- Prdx5 (peroxiredoxin 5): ISO PMID:18219526
- Il1rn (interleukin 1 receptor antagonist): ISO PMID:10358201; ISO PMID:18279051
- Il33 (interleukin 33): ISO PMID:28471975
- Cxcl5 (C-X-C motif chemokine ligand 5): ISO PMID:12751040
- Alox5ap (arachidonate 5-lipoxygenase activating protein): ISO PMID:11865407
- Defb4 (defensin beta 4): ISO PMID:15034083
- Cxcr2 (C-X-C motif chemokine receptor 2): IMP PMID:19864593
- Il1b (interleukin 1 beta): ISO PMID:7734976
- Tslp (thymic stromal lymphopoietin): ISO PMID:28471975
- Cxcl10 (C-X-C motif chemokine ligand 10): ISO PMID:15764644
- Alox5 (arachidonate 5-lipoxygenase): ISO PMID:11865407
- Ifna2 (interferon alpha 2): treatment, ISO PMID:6381610
- Il10 (interleukin 10): ISO PMID:20696083
- Cxcl15 (C-X-C motif chemokine ligand 15): treatment, ISO PMID:28343401
- Cxcl1 (C-X-C motif chemokine ligand 1): ISO PMID:20395558
- Cxcl3 (C-X-C motif chemokine ligand 3): ISO PMID:20395558

Disease: common cold
An upper respiratory tract disease which involves inflammation of the mucous membranes of the nose, throat, eyes, and eustachian tubes with watery then purulent discharge. This is an acute contagious disease caused by rhinoviruses, human parainfluenza viruses, human respiratory syncytial virus, influenza viruses, adenoviruses, enteroviruses, or metapneumovirus.
Identifier: DOID:10459
Synonyms: acute coryza; acute nasopharyngitis; acute rhinitis; Acute viral rhinopharyngitis; Catarrh; Catarrhs
Parent terms: is a Enterovirus Infections; is a Respiratory Tract Infections; is a upper respiratory tract disease
